Gene set: STK11
Species: Homo sapiens
Database: Enrichr library BioPlex 2017
Set type: proteins that physically interact with the named protein or belong to its complex
Resource: http://bioplex.hms.harvard.edu/

Genes (18):
- ABRAXAS2 (abraxas 2, BRISC complex subunit)
- C5orf24 (chromosome 5 open reading frame 24)
- CAB39 (calcium binding protein 39)
- CAB39L (calcium binding protein 39 like)
- DVL2 (dishevelled segment polarity protein 2)
- FKBP5 (FKBP prolyl isomerase 5)
- HSP90AA1 (heat shock protein 90 alpha family class A member 1)
- HSP90AA4P (heat shock protein 90 alpha family class A member 4, pseudogene)
- HSP90AA5P (heat shock protein 90 alpha family class A member 5, pseudogene)
- HSP90AB1 (heat shock protein 90 alpha family class B member 1)
- HSP90AB3P (heat shock protein 90 alpha family class B member 3, pseudogene)
- HSP90AB4P (heat shock protein 90 alpha family class B member 4, pseudogene)
- IVD (isovaleryl-CoA dehydrogenase)
- KDM4A (lysine demethylase 4A)
- NEMF (nuclear export mediator factor)
- PIP4K2A (phosphatidylinositol-5-phosphate 4-kinase type 2 alpha)
- STRADA (STE20 related adaptor alpha)
- STRADB (STE20 related adaptor beta)
